# mitochondrial membrane organization

Organism: Schizosaccharomyces pombe
Source: Gene Ontology annotations
Aspect: biological process
Evidence codes: IC inferred by curator; ISO sequence orthology; ISS sequence or structural similarity; NAS non-traceable author statement

A process that is carried out at the cellular level which results in the assembly, arrangement of constituent parts, or disassembly of a mitochondrial membrane, either of the lipid bilayer surrounding a mitochondrion.

Genes annotated directly (4):
- crd1 (cardiolipin synthase/ hydrolase fusion protein Crd1;mitochondrial hydrolase, N-terminal portion of Crd1 fusion protein): involved in, ISO
- pgs1 (CDP-diacylglycerol--glycerol-3-phosphate 3-phosphatidyltransferase): involved in, IC PMID:9468529
- pls1 (phospholipid scramblase): involved in, NAS
- SPOM_SPBC16G5.07C (prohibitin): involved in, ISS

Genes annotated directly: involved in, IC (5):
- gep4 (cardiolipin synthase PGP phosphatase domain-containing Gep4)
- mdm12 (ERMES complex subunit MDM12)
- mdm34 (protein Mdm34)
- mmm1 (ERMES complex subunit Mmm1)
- tam41 (putative protein Tam41)

Further genes annotated to more specific terms (44):
bcs1, cox18, emr1, fzo1, mba1, mdm10, mgr2, mib1, mic10, mic19, mic26, mic60, mim1, mim2, mmc1, msp1, mtx1, mtx2, oxa101, oxa102, phb1, sam50, sdh3, she9, SPOM_SPAC4H3.01,
SPOM_SPBC3E7.11C, tim10, tim13, tim17, tim21, tim22, tim23, tim50, tim54, tim8, tim9, tom20, tom22, tom40, tom5, tom6, tom7, tom70, ugo1

Identifier: GO:0007006
Synonyms: mitochondrial membrane organisation
Parent terms: is a mitochondrion organization; is a membrane organization
Child terms with annotated genes: inner mitochondrial membrane organization (33); outer mitochondrial membrane organization (21); protein insertion into mitochondrial membrane (23)
